Set: autosomal genetic disease
Species: Homo sapiens
Database: Harmonizome dataset DISEASES Text-mining Gene-Disease Association Evidence Scores
Description: A monogenic disease that is caused by a mutation in a single gene on one of the non-sex chromosomes. (Human Disease Ontology, DOID_0050739)
Set type: disease
Association: gene-disease associations from automated text-mining of biomedical literature
Measurement: association by text-mining

Genes (1644):
CFTR, NF1, PKD1, MSH2, MLH1, MEN1, KCNQ1, ATM, NF2, WRN, PKD1P6, XPA, HBB, HBG2, MSH6, TSC2, KCNH2, PKD2, HBA1, RET, SCN5A, HBA2, XPC, ERCC2, KCNE1,
PMS2, ABCC6, HBE1, COL4A5, HBD, TP53, TSC1, ERCC5, PRKAR1A, PKHD1, PTPN11, MYO7A, ACVRL1, LMNA, KCNE2, SCN2A, POLH, TYR, MRE11, FTL, FTH1, COL4A3, PTEN, APC, DDB1,
TCOF1, OCA2, DNASE1, ATRX, FBN1, USH2A, COL4A4, FLNC, BRCA1, NBN, ERCC4, FOXL2, PRKCSH, ELANE, HPS1, PTCH1, ALPL, KCNJ2, HRAS, MTOR, RAD50, DNAH8, USH1C, ALPP, SH3BP2,
CNGA3, LYST, ALPG, MUTYH, SPINK5, KRT6A, EYA1, BLM, CNGB3, LMX1B, DDB2, PCDH15, GNAS, IGF1, CDH23, PMS1, TGM1, PAX3, BRCA2, TF, GHR, FLG, ZMPSTE24, F8, GTF2H4,
TYRP1, RASA1, ENG, ERCC1, KRT6B, WT1, MYBPC3, TGFBR2, COL2A1, EVC, HFE, INS, PITX2, CREBBP, SOS1, RECQL4, SLC45A2, ATP7B, RDX, CLCA1, COL4A6, ERCC3, F12, GTF2H5, BCL11A,
SOX10, HBS1L, MEFV, DNAH5, CYP21A2, CLCA4, AHSP, RHEB, CALCA, SPTA1, TMC6, KRAS, SEC63, CLCA2, PRKDC, H2AX, RAD23B, MYH6, ATP7A, HAMP, MITF, MSN, TPM1, MC2R, HBZ,
SHOC2, CXCL8, SLC26A3, KRT86, TMC8, NRAS, MSH3, PTH, PKD2L1, CLRN1, POMC, RAB27A, EVC2, FERMT3, KRT17, ALB, TFRC, AGXT, CYLD, FANCA, TGFBR1, HPS3, DNAI1, HPS4, INSR,
ABCA12, CHEK1, MYH7, COL11A1, PRSS1, AAAS, MYBPC2, F3, AKT1, F2, AP3B1, TGFB1, USH1G, SPRED1, ANK2, SMN2, ACAT1, EPB41, GNAT2, WHRN, REEP5, ADGRV1, CD79A, ATR, EZR,
COL11A2, KRT16, SDHB, LIG3, ERCC6, SMN1, COL11A2P1, G6PD, RECQL, NOD2, SDHD, KLF1, NHERF1, MMAA, SPTB, CP, FGA, SMAD4, FEN1, PCNA, GLB1, GAST, FOXC1, ITGB2, EP300,
SST, ALOX12B, TNNT2, RAD51, AGL, SLC26A4, AIRE, MUC5B, LIG1, EXT2, FGG, XRCC1, HMBS, IGFBP3, FGB, PTGS2, UROS, SBDS, FN1, P2RY2, LIG4, SLC26A6, CANX, PKD1L3, AIP,
MLH3, GALNS, DNAH11, CACNA1C, CD34, BMPR1A, EDN3, EDNRB, EXT1, FGD1, SERPINA1, DNAH9, IFT88, STK11, PLCB3, CTNS, F9, ADAMTS10, FOXP2, CDC73, MYL12A, TNF, F10, ALDH3A2, ALOXE3,
RECQL5, SHH, SAMHD1, NFIX, FBN2, ERCC8, AGPAT2, TRPS1, CTSG, NIPAL4, HPS5, ADCY2, CUL4A, MPO, DHCR7, CELA1, GAA, UMOD, CALM3, CALM2, PAH, SLC52A3, CELA3B, BLOC1S6, SDHC,
KCNE3, BPI, FGFR2, FANCD2, ABCG5, CDKN2A, GDF2, CETN2, CALM1, JAG1, MYH9, AKAP9, NEK8, EXO1, CSH2, NEK1, POLM, NFIC, MUC2, ABCG8, OGG1, AFP, RPA2, HBQ1, COLQ,
PKDREJ, CD4, ECM1, MYO5A, F11, GGCX, HBG1, APTX, RAB38, SPINK1, PGBD3, ANO1, SMARCA4, CAT, F7, KCNN4, GJB2, MGAM, PKLR, CCDC39, LYZ, UBR1, NPRL3, CRP, MYB,
PEPD, IFT80, SERPING1, MDM2, TFR2, SRC, IL1B, CDC42, CDKN1B, SLC46A1, SLC24A5, PNLIP, BMPR2, HGD, CTSC, FLCN, BGLAP, GALT, ADAMTSL2, CASR, CDH1, NSD1, REN, LORICRIN, ADO,
TTR, LDLR, NPHP1, HJV, GCDH, HPS6, SOD2, CTNNB1, EGFR, NOTCH1, SNTA1, GBE1, FANCC, SLPI, PDE6C, SMO, CCND1, PRKD3, PKM, ACE, ALDH7A1, DNAI2, SMARCA2, KRT81, ANK1,
DNMT3B, RYR2, SLC19A2, RPS6KB1, WFS1, SIX1, ESCO2, SUMF2, ASS1, MKKS, INVS, OFD1, MKS1, POR, KCNA5, F5, MUC3A, PPY, CFP, NEK9, SLC3A1, ENPP1, PARP1, GBA1, PYGM,
TNS1, SCNN1B, SLC26A9, CHEK2, BSCL2, RPA1, HP, ZHX2, APRT, CA2, GOPC, TOP3A, ESCO1, HPR, BAX, RNASEH2A, CDKN1A, OBSL1, PRKN, DAXX, LMNB1, RSPH4A, PKD1L2, PGP, RAD52,
PPOX, PCNT, VWF, PDZD7, GJB6, GGT1, CSN1S1, PTCH2, TOP1, SUOX, PDGFRA, CEP290, ATP6AP1, SCNN1G, PDE11A, RAD18, TLE5, HLA-C, LTF, NPHS1, SLC7A9, TREX1, DSG4, EVI2A, VCP,
UGT1A1, ODAD1, MAP2K2, BBS1, JUND, TYMP, GSTA1, OMG, JUN, PLEK, FAH, PAX2, RSPH9, KNG1, RAD23A, TMPRSS6, DNAAF11, FXN, SMAD3, KRT1, RUNX2, KRIT1, RMI1, SLC22A5, APPL1,
GCG, XAB2, CREB1, XRCC3, BBS2, NAIP, H3-3B, H3-3A, PGLS, NID1, KIF3A, NOTCH2, ITGA2B, NOTCH2NLA, SLC39A4, GSN, PMP22, XRCC6, SMPD1, TMEM67, WNK4, ABCA4, MAP2K1, KCNQ3, FECH,
IKBKG, PROS1, FGF23, CYP4F22, PKD1L1, CDK7, SLC35C1, GGT2P, IDUA, LCT, NME4, ITGAM, ALMS1, TLR5, NME3, ITGAL, FLNA, GSTA3, UVSSA, GSTA2, GSTA4, KLK5, FH, FGD3, GPX1,
MLANA, BLOC1S3, NPHP3, H3-7, GSK3B, MCFD2, NPC1, GNRH1, TNNI3, UGT1A6, CLDN16, DMPK, SLC9A3, CNTLN, DECR1, SGK1, RAP1GAP, ITGB1BP1, MMUT, MUS81, MLPH, APOB, DNAAF1, TMEM127, TLR4,
TJP1, EXOC5, MNX1, STAR, GUSB, EVI2B, ETFDH, ICAM1, GATA1, LAMP1, WNK1, POLR2I, FKBP1A, STX11, NME8, VIP, ABCC1, HNF1B, KCNQ2, MUC4, GHRH, GPX5, RPGR, SERPINC1, SCN4A,
ACAT2, VDR, SCN8A, SRSF1, GPX4, KRT9, ACTB, ABCC8, SETX, NAGLU, ALPI, PTPN3, TRIM37, UNC13D, HSPA8, ARSH, MDC1, ACTG1, GLI1, FOXJ1, WRNIP1, FKTN, FLNB, AVPR2, PRL,
GJA1, ALG10B, TTPA, TLR2, CHGA, KLLN, PIGA, BBS4, POLR1D, EIF2AK3, MCPH1, IL6, DSG1, MOCS1, LYPD1, VPS33A, ADAMTS17, BLOC1S5, KIT, SPEF2, HDAC9, DNA2, SLC40A1, CASP3, HNF4A,
IGHA2, AHSA1, GJB4, BRIP1, ATP12A, ATP4A, CUL7, SCN4B, ACVR1, CAV3, WDR35, GADD45A, SMARCA1, SLC25A13, CAMP, COL1A2, CD63, MC1R, EPO, MTHFR, CYGB, FGFR3, TP63, CEP152, AK1,
WDR19, NEDD4L, BEST1, NTRK1, AHI1, KITLG, SRY, AQP2, DYNC2H1, DEFB1, SALL1, CACNA1S, KRT10, SUMF1, S100A8, ASPA, ADSL, CAV1, DNAAF2, EIF4EBP1, KLF10, MCOLN1, GDNF, DARS2, AXIN2,
TRIM29, GNE, PMM2, GOT2, CDC25A, RAC1, KCNQ5, REV1, DRC2, MECOM, SLC4A1, RPTOR, ZBTB24, SMARCAL1, RB1, SEC23B, HLA-A, FOS, NPHS2, PRSS3, SUN1, NPAT, RAC3, TMEM216, IFT140,
BBS10, RMI2, VSX1, KCNE5, SLC1A7, CHD7, PTER, MIPEP, PKD2L2, KRT13, ARL13B, LRRC37B, PRSS8, RASGRP2, GSR, ARL6, FHL2, PCCB, ATP6V0A2, DHFR, FERMT1, EFTUD2, UNG, XRCC4, LMAN1,
FANCE, SMAD2, EMD, RSPO4, CCDC40, SOX9, PANK2, SDHAF2, NEU1, IRF6, PRF1, RAC2, IVL, KCNJ1, PPP2R5B, GALC, GSTP1, KRT83, LRP5, GALNT3, NHEJ1, FANCF, TBX5, BRWD1, SMARCB1,
ACP3, NME2, IFRD1, SP1, SCNN1A, VCAM1, GFAP, TRPM6, ENO2, DCT, MCF2, HSPA4, POLI, ERBB2, TTC7A, HSP90AA1, NHERF2, ELN, HHAT, ARSB, COL3A1, VHL, RHCE, AXIN1, MMP9,
COL9A1, NGF, MVK, CUBN, CLPS, KLKB1, COL4A1, ABHD5, KCNA1, DNAH14, DNAH12, PAX6, KCND3, ITGA2, H4C3, H4C2, H4C1, H4C6, H4C5, H4C4, H4C12, H4C11, H4C9, H4C8, LEP,
BCS1L, H4C15, H4C14, LRRFIP2, SFTPD, GDF15, H4C13, ACAA2, H4C16, SNAI2, PIK3C2A, SLC1A5, KCNA4, DNAAF5, CLCF1, TCL1A, PDE8B, ANXA5, KRT2, VAV1, GRB2, GSTM1, PDLIM1, CCK, SACS,
ROBO3, NEIL1, CLEC11A, CD44, CSF2, SYP, GALK1, NOD1, LMNB2, ALDH5A1, CACNA1A, TREH, DHCR24, TTC21B, SCN3A, TRH, ODAD2, FGF1, HNRNPA3, RYR1, LPL, GOT1, CYP27A1, BBS5, NFKBIA,
GPN1, POLL, IGHMBP2, MYH8, TRPV4, PCSK9, GLI3, NUDT1, RHD, CBS, UBA2, STS, MSX1, ABO, OR51V1, OR52A5, ESR1, OR51A1P, MRPS7, AMMECR1, KLK7, INSC, DSP, MPZ, ROGDI,
LCN2, SCARB2, CD36, CRLF1, KCNJ5, NPC2, RIPK4, B3GLCT, MAPK14, CYS1, GTF2E2, SULT2B1, CYP51A1, MCCC1, BCKDHB, PLG, TNFRSF11B, HDAC2, ODC1, IGF2, PLN, MPLKIP, NOS3, SFTPB, ARPP21,
TYRO3, SLC34A2, PATJ, SIRT1, ADA, PEX7, EMG1, ABCB1, ACTA2, S100A9, CARD17P, CST3, ARSA, ANKS6, LOX, RSPH1, PRTN3, CTRC, AVP, NCF4, SELE, SLC25A15, ADAMTSL4, HPSE2, SLC12A6,
ACKR1, SDHA, GAN, TMEM231, EIF2B2, MMP12, NES, PLCB2, PMEL, SPRY1, GCH1, RNASE3, SNAPIN, ANK3, GLI2, SIX5, NOG, EIF2AK1, TYROBP, GSTT4, GSTT1, POMGNT1, TBCE, KCTD1, ANTXR2,
CR1, CCN6, DNM2, GORAB, ZKSCAN7, DYM, SRP19, REG3A, GNA15, SRD5A2, FANCG, ANPEP, CXCL1, TPSG1, MSX2, H2AC14, H2AC7, AGT, GBA2, IGF1R, MGP, SLC29A3, H2AZ2, PGM3, H2AB2,
B2M, MACROH2A2, H2AB1, H2AJ, H2AC12, MMP7, CYP27B1, CDK4, ACVR2A, TIMP1, TXN, IHH, H2AC17, CDC25C, INTS5, CASP5, PXN, SLC12A3, SLC12A7, SLC26A2, CD2AP, EPM2A, VEGFA, GUCY2C, H2AC8,
H2AC4, MTTP, IARS1, NSDHL, USP7, CXCR2, SMC3, HPRT1, CC2D2A, CLEC2A, CYP1B1, COX5A, FGF10, H2AC11, TDP1, SRCAP, ANO6, GPER1, SGCE, MLC1, ABCA1, GRHPR, SLC35D3, MSH5, GNA11,
PPARG, MYLK, STIM1, CSTB, SLC2A10, SMUG1, MSMO1, OR51B5, DYNC1H1, SYK, STN1, MYD88, TOPBP1, HADHA, SLC4A4, CCDC8, CYP11B1, ABCA3, KRT18, PTPN12, IGBP1, TAF1B, RAD54B, MAPK8, JUP,
KRT14, TCIRG1, ETFB, SLC26A11, DLX3, BTD, MACROH2A1, TBC1D7, SUPT4H1, RICTOR, MARCKS, PABPN1, SCARB1, PRKAR2B, KAT5, CMC4, CRYBB2, FGF2, TRPC6, FURIN, FAM20A, LAMA5, BICC1, CDKN2C, NT5E,
G6PC1, CXCR1, FAXDC2, YIPF2, MBD4, NDC1, GAPDH, TGFBI, PGD, SH2D1A, AR, FLG2, ACAA1, AKAP1, COL1A1, OCLN, RFC2, BBOX1, MYL2, NPHP4, RFC5, GJB3, CYP11B2, TBC1D19, ANKIB1,
PDGFRB, CD68, SELP, FBXL20, DSPP, RAB11FIP4, CCM2, DCLRE1C, DNAJA1, NPR1, BANF1, AMELX, KMT2B, IFT81, C1D, SLC25A20, CDK2, PYCR1, KIF21A, PTPRD, RNF168, HTT, SERPINB1, ALAS2, LAP3,
LAX1, NTHL1, CD40LG, ADCY10, PIK3CA, AOX1, TNC, UBR2, TRPC1, DAG1, TH, CDKN2B, SPG7, MPI, KCNE4, VPS16, PCCA, LAMB2, NDUFA5, AP3M2, RPL3L, DNAJC4, FEZ2, DNAAF19, ROR2,
RPS14, ABCC2, TPM3, FRAS1, TRAM2, CBX5, TBX3, RPS6KA1, COPRS, TNFRSF1A, SGK3, GNPTG, ABCC3, FABP9, CLNK, ABCC4, ANKH, KCNJ12, SUFU, TERF1, CLDN1, ADCY9, ADRB2, KCNQ4, GC,
SUZ12, CDSN, ASIC2, DMD, CCL17, PLA2G1B, MUC1, KCNJ11, BLVRB, GLRA1, CASP8, CTSK, NIPBL, ST14, IGFBP2, ASL, MINPP1, CLCN2, SEC24B, DDX11L8, DDX11, DSC3, PGK1, BEX5, ARL13A,
CDCA5, CSRNP3, PURG, DNAH7, SETD6, SAP30L, SEPTIN9, CFAP97, CTDSPL2, MANBA, CHST6, UBA1, MIB1, PLA2G2A, CLDN7, MBNL1, AP2B1, GNPAT, NME1, STAT5B, SLC2A1, HGSNAT, NCOA2, LTBP2, COL9A2,
CLCN3, TNKS, MKRN1, SERPINE2, DPCD, BLOC1S1, KCNV2, SMAD5, C5AR1, MMP2, NFAT5, NCAM1, KCND2, LBR, LAMP2, IMMT, OPLAH, RBP3, SCN1B, DES, QKI, CCDC91, IRS1, BMP4, CCL2,
CFHR5, STAT3, CPAP, NEDD4, AK7, BTK, SYPL1, TXNDC2, IL1RN, KCNH6, LHCGR, ERBB3, PKP1, FOXG1, PML, SPINK9, POT1, HSD11B2, LRP2, IL10, GH1, ASTE1, C1QBP, VPS13A, MUC7,
RABGGTA, CYP19A1, IL2, MPZL1, CYP17A1, KL, COL5A1, GLDC, HK1, NEXN, ZNF79, TTN, CUL5, GSS, NR3C1, PNPO, ELP1, SPP1, FYB1, TOB1, LGALS7, IQCB1, PAX9, RCE1, SIL1,
CHIT1, COL10A1, CD59, FOXC2, ATP11A, LRMDA, JAK2, ZNF830, ABCA17P, ZNF25, KCNC1, MAN2B1, CD6, MET, ATRIP, BBS9, GPR132, APOC2, CFAP57, ZNF496, ATMIN, CDC7, TPI1, SAA1, SLC2A2,
KCNA10, PHGDH, DDX19B, DDX21, AMELY, C3, ACSL4, IL1A, HCN4, ITPK1, RHO, SCGB1A1, DNMT3L, BMP2, PCDH11Y, SCN9A, CDA, MPIG6B, PRMT5, IFT20, STXBP2, SFTPA1, CXCL2, NR2E3, DNAH1,
TAT, GPI, PLAT, APOA1, TLK2, HMGCL, BMP10, SEBOX, ZNF2, RAB26, BUB1B, SLC11A2, CALR, OTOP2, CBLIF, KRT72, ELAVL1, RALGDS, OAT, LTBP3, HAVCR1, GBX2, COA8, MRAP, PRDX5,
CLTRN, DNTT, ERG, PON1, VPS33B, GEN1, H2AC20, SYTL2, H2AC18, H2AC19, DGUOK, DLK1, YAP1, LPO, RNASEH2B, PDZD8, NXPH3, OR51B6, OR51B2, HCN2, FMO3, NPPA, ATP5PF, HSD17B1P1, SF1,
INTU, LCK, SLC26A5, ATXN10, CCBE1, FAM20C, CDT1, LINC03124, ITGA4, SLC6A14, SLC30A1, FASLG, EPOR, EYA3, HEXA, PTHLH, KLK6, DNALI1, HSD3B2, KCNK5, NFATC1, DNAJA2, DCX, ITGB4, RGS7,
ALG10, KIF12, LPIN2, SMC1A, UGT1A3, CASQ2, OTOP3, VPS9D1, GPIHBP1, BTNL2, CNTN3, MS4A2, MGAT2, STAT1, B3GAT1, RPE65, COMMD1, PHF12, PAFAH1B1, IFT43, ETFA, IFT172, DNAL1, FKBP8, CTSS,
POLG, OPHN1, KCNJ4, DDIT4, PYGO2, TG, RRP8, ATP5MF, PGBD5, SLC25A2, MBL2, MECP2, CPOX, HPD, NBEA, LINC01587, ATP2A2, HLA-B, CALU, FJX1, HIF1A, RFC3, TGFB2, KLF4, PCDH11X,
MAPK1, HMOX1, DCLK3, H3C3, H3C1, H3C6, H3C10, LY96, GNAT3, RPS6, FUT4, TRPV5, ATXN7, SRI, CD151, ENPEP, EEF1A1, TAMALIN, FGFR1, FABP7, E2F4, NKX2-1, ADCY6, MPL, E2F1,
NELFCD, MAPK3, GAS1, RFC1, ZIC1, ITPR3, CDK1, CTSD, KRT4, CFI, PPT1, CAPN3, MMP3, CCNB1, NR2C2, HSPD1, GALE, GZMH, UGT1A10, ZMYND10, CEP164, PNKP, REXO4, RINT1, DPT,
CFAP161, CD5, CD37, TNS4, GPD1L, UGT1A5, KCNJ10, IRS2, CLCNKB, SQSTM1, TRAC, ALDOB, CFB, EPCAM, AKT1S1, EYA2, NLRP3, ALDH4A1, IL3, ATP2B4, PANK1, GP2, ESD, PACS2, THRB,
OR52A4P, KIFBP, DCN, EXOC3, PLA2G5, VKORC1, SEC24D, HDAC6, HMGB1, KCNA6, PRKAG2, RPS19, STAT6, DPYD, SELL, STK4, DNAJB1, ZIC4, DNMT1, CSH1, CILK1, OPN1MW2, CASP9, CHST3, YY1,
MYBPC1, RFC4, NPTX2, BCL2L1, SAMD9, GMDS, MGMT, PPP1R11, DEFB4A, CYP1A1, COL6A3, ITGB8, MAP2, CEMIP2, DSC1, RAB32, PTGER4, SLC20A2, GATA3, PDGFB, KHDRBS3, ZNF24, GPR143, F13B, CTCF,
PGM1, RPL6, XYLT2, DNAJC6, CABIN1, PRDX2, RAB11B, DHH, TMC4, CDKN1C, IPO11, CD19, SH3PXD2B, TULP4, GTF2E1, SI, PSTPIP1, SERPINA4, RNF135
